# PMC2071927__F2

Organism: Homo sapiens
Source: Harmonizome dataset PFOCR Pathway Figure Associations 2023
Set type: pathway

TUNING IMMUNE TOLERANCE WITH VASOACTIVE INTESTINAL PEPTIDE: A NEW THERAPEUTIC APPROACH FOR IMMUNE DISORDERS (Pathway Figure Optical Character Recognition, )

Genes (11):
- JAK2 (Janus kinase 2)
- IRF1 (interferon regulatory factor 1)
- VIP (vasoactive intestinal peptide)
- TLR4 (toll like receptor 4)
- TBP (TATA-box binding protein)
- CD14 (CD14 molecule)
- ELK1 (ETS transcription factor ELK1)
- JUNB (JunB proto-oncogene, AP-1 transcription factor subunit)
- JAK1 (Janus kinase 1)
- STAT1 (signal transducer and activator of transcription 1)
- IFNG (interferon gamma)

Study: PMC2071927
Link: https://pfocr.wikipathways.org/figures/PMC2071927__F2.html
